Pathway: Arginine biosynthesis
Species: Rattus norvegicus
Database: PANTHER Pathway, Enrichment Map gene sets
Identifier: P02728
Note: members projected from human orthologs

Genes (6):
Cad, Ass1, Nags, Otc, Asl, Cps1
